Transcription factor unspecific (TF)
Therapeutic Target Database, clinical trial target



Drugs by highest clinical status
Phase 1: PF-06763809 (inhibitor)
